Sall4
Mus musculus, miEAA, TransmiR Transcription factors precursor

microRNAs (52):
mmu-mir-101b, mmu-mir-101c, mmu-mir-12185, mmu-mir-12201, mmu-mir-1291, mmu-mir-1306, mmu-mir-148b, mmu-mir-1927, mmu-mir-1930, mmu-mir-1946b, mmu-mir-1960, mmu-mir-1967, mmu-mir-1982, mmu-mir-26b, mmu-mir-301a, mmu-mir-3069, mmu-mir-30d, mmu-mir-3101, mmu-mir-3104, mmu-mir-326, mmu-mir-331, mmu-mir-339, mmu-mir-340, mmu-mir-3473d, mmu-mir-3473e,
mmu-mir-3572, mmu-mir-3618, mmu-mir-466f-4, mmu-mir-5098, mmu-mir-5113, mmu-mir-5114, mmu-mir-5621, mmu-mir-6236, mmu-mir-6361, mmu-mir-6368, mmu-mir-677, mmu-mir-6898, mmu-mir-6911, mmu-mir-6943, mmu-mir-6993, mmu-mir-6999, mmu-mir-7003, mmu-mir-701, mmu-mir-7021, mmu-mir-7039, mmu-mir-7063, mmu-mir-7073, mmu-mir-709, mmu-mir-7652, mmu-mir-8095,
mmu-mir-8108, mmu-mir-8120
